# Interstial cells, Kidney

Organism: Homo sapiens
Source: singleCellBase
Tissue: Kidney

Markers, PMID 31265809 (3):
- COL1A1 (collagen type I alpha 1 chain)
- COL1A2 (collagen type I alpha 2 chain)
- PDGFRA (platelet derived growth factor receptor alpha)

Papers: In Vivo Developmental Trajectories of Human Podocyte Inform In Vitro Differentiation of Pluripotent Stem Cell-Derived Podocytes
